# mmu-miR-122-5p

Organism: Mus musculus
Source: Enrichr library miRTarBase 2017
Set type: experimentally supported targets of a microRNA
Resource: http://mirtarbase.mbc.nctu.edu.tw/

Genes (78):
Afp Alas2 Aldoa Alpl Apob B2m Bach1 Bckdk Bmpr1a Camk2b CCL13 Ccn2 Ccnd1 Ccng1 Cd320 Cdh12 Cers6 Chrna1 Cpox Cs Csf3r Cxcl13 Dbp Ddc E2f1
Fech Gde1 Ggps1 Gpx7 Gys1 H1f2 HBA2 Hcrt Hfe Hjv Hmbs Iffo2 Igf2 Il1b Irf6 Jun Klf6 Marchf5 Nanog Ndrg3 Noct Myc P4ha1 Pacc1 Per1
Pkm Ppp1r16b Prom1 Rbl2 Rcan1 Rell1 Sbk1 Sec23ip Sfxn4 Slc35a4 Slc35g1 Slc7a1 Smad4 Smad7 Smarcd1 Socs2 Sox4 Tfdp2 Tfr2 Tfrc Tgfbr1 Thap1 Tmed3 Tmem50b Urod
Uros Xpo7 ZNF3
